Relations of Homo sapiens SDHA in curated interaction databases, through Pathway Commons

SDHA interacts with AAR2 (BioGRID) [PMID 28515276]; AARS2 (IntAct/BioGRID) [PMID 29128334, 34079125]; ACAD9 (IntAct/BioGRID) [PMID 28514442, 32877691]; ACAT1 (BioGRID) [PMID 22939629]; ACE2 (BioGRID) [PMID 36057605]; ACLY (BioGRID) [PMID 26344197]; AIFM1 (IntAct/BioGRID) [PMID 29568061]; AIMP2 (BioGRID) [PMID 35546148]; ANXA5 (IntAct/BioGRID) [PMID 29128334]; APEX1 (IntAct/BioGRID) [PMID 29128334]; ARHGAP24 (BioGRID) [PMID 36168627]; ARHGAP39 (IntAct/BioGRID) [PMID 32203420]; ARL6IP5 (IntAct/BioGRID) [PMID 29128334]; ARMC5 (BioGRID) [PMID 35687106]; ARRB2 (IntAct/BioGRID) [PMID 17620599]; ASNS (IntAct/BioGRID) [PMID 29128334]; ASS1 (BioGRID) [PMID 35271311]; ASXL1 (BioGRID) [PMID 36180891]; ASXL2 (BioGRID) [PMID 36180891]; ASXL3 (BioGRID) [PMID 36180891]; ATG16L1 (BioGRID) [PMID 30196744]; ATP1A1 (IntAct/BioGRID) [PMID 29128334]; ATP1B1 (BioGRID) [PMID 26344197]; ATP5F1A (IntAct) [PMID 24983503]; ATP5F1B (IntAct) [PMID 24983503].
SDHA interacts with ATP5PB (BioGRID) [PMID 22939629, 26344197]; ATP5PD (IntAct/BioGRID) [PMID 29128334]; ATP6V0A2 (BioGRID) [PMID 33961781]; ATP6V0D1 (IntAct/BioGRID) [PMID 29128334]; ATXN3 (BioGRID) [PMID 29111377, 30455355]; AUH (BioGRID) [PMID 32877691]; AURKB (BioGRID) [PMID 31586073]; BAG5 (BioGRID) [PMID 32850835]; BANF1 (IntAct/BioGRID) [PMID 29128334]; BIRC3 (BioGRID) [PMID 30948266]; BPNT2 (BioGRID) [PMID 22939629]; C1QBP (BioGRID) [PMID 32877691]; C9orf78 (BioGRID) [PMID 35241646]; CAND1 (IntAct/BioGRID) [PMID 21145461]; CANX (IntAct/BioGRID) [PMID 29128334]; CASTOR3P (IntAct/BioGRID) [PMID 30021884]; CAV2 (IntAct/BioGRID) [PMID 31980649]; CCDC62 (IntAct/BioGRID) [PMID 30021884]; CCDC90B (BioGRID) [PMID 32877691]; CCNF (BioGRID) [PMID 36114006]; CCT2 (IntAct/BioGRID) [PMID 29128334]; CCT7 (IntAct/BioGRID) [PMID 29128334]; CCT8 (IntAct/BioGRID) [PMID 29128334]; CDC34 (BioGRID) [PMID 29564676]; CDC42 (BioGRID) [PMID 31478661].
SDHA interacts with CDK1 (IntAct/BioGRID) [PMID 29128334]; CEP128 (IntAct/BioGRID) [PMID 26638075]; CFTR (IntAct/BioGRID) [PMID 26618866, 29924966, 31324722, 35156780]; CHCHD2 (IntAct/BioGRID) [PMID 29128334]; CHCHD3 (IntAct/BioGRID) [PMID 29128334]; CHCHD4 (BioGRID) [PMID 33961781]; CHMP4B (BioGRID) [PMID 31586073]; CIC (BioGRID) [PMID 29844126]; CIT (BioGRID) [PMID 31586073]; CKAP4 (IntAct/BioGRID) [PMID 29128334]; CKB (IntAct/BioGRID) [PMID 29128334]; CLPP (IntAct/BioGRID) [PMID 26058080, 31056398, 32628020]; COPA (IntAct/BioGRID) [PMID 29128334]; COPS5 (IntAct/BioGRID) [PMID 21145461]; COPS6 (IntAct/BioGRID) [PMID 21145461]; COX8A (BioGRID) [PMID 34079125]; CPNE1 (BioGRID) [PMID 26344197]; CPNE3 (BioGRID) [PMID 26344197]; CPT1A (IntAct/BioGRID) [PMID 29128334]; CRY1 (BioGRID) [PMID 25756610]; CRY2 (BioGRID) [PMID 25756610]; CS (BioGRID) [PMID 26344197, 32877691, 34079125]; CSNK2B (IntAct/BioGRID) [PMID 21900206]; CUL1 (IntAct/BioGRID) [PMID 21145461]; CUL2 (IntAct/BioGRID) [PMID 21145461].
SDHA interacts with CUL3 (IntAct/BioGRID) [PMID 21145461, 35563538]; CUL4A (IntAct/BioGRID) [PMID 21145461]; CUL5 (IntAct/BioGRID) [PMID 21145461]; CYB5R3 (IntAct/BioGRID) [PMID 22939629, 29128334]; CYC1 (BioGRID) [PMID 26344197]; DARS1 (IntAct/BioGRID) [PMID 29128334]; DCUN1D1 (IntAct/BioGRID) [PMID 21145461]; DDX1 (IntAct/BioGRID) [PMID 29128334]; DGKG (IntAct/BioGRID) [PMID 29128334]; DHODH (BioGRID) [PMID 22939629]; DISC1 (IntAct) [PMID 31413325]; DLD (BioGRID) [PMID 26344197]; DNAJA3 (BioGRID) [PMID 26344197, 33957083]; DNAJB11 (IntAct/BioGRID) [PMID 29128334]; DNAJC15 (BioGRID) [PMID 33957083]; DNAJC22 (BioGRID) [PMID 33957083]; DNAJC6 (BioGRID) [PMID 33957083]; DSCAM (IntAct) [PMID 35914814]; DSP (IntAct/BioGRID) [PMID 29128334]; DUSP4 (BioGRID) [PMID 27432908]; DUSP9 (BioGRID) [PMID 27432908]; EEF1B2 (IntAct/BioGRID) [PMID 29128334]; EEF1G (IntAct/BioGRID) [PMID 29128334]; EEF2 (IntAct/BioGRID) [PMID 29128334]; EGLN3 (BioGRID) [PMID 26972000].
SDHA interacts with EIF2S1 (IntAct/BioGRID) [PMID 29128334]; EIF4A1 (BioGRID) [PMID 22939629]; EIF4A3 (IntAct/BioGRID) [PMID 29128334]; ELAVL1 (IntAct/BioGRID) [PMID 29128334]; EMC1 (BioGRID) [PMID 27342126]; EMC2 (IntAct/BioGRID) [PMID 27342126, 29128334]; EPRS1 (IntAct/BioGRID) [PMID 29128334]; ERCC6 (BioGRID) [PMID 31722399]; ESR1 (IntAct/BioGRID) [PMID 31527615]; ESR2 (BioGRID) [PMID 29509190]; EXD2 (BioGRID) [PMID 32877691]; FARSA (IntAct/BioGRID) [PMID 29128334]; FASN (IntAct/BioGRID) [PMID 29128334]; FASTKD3 (IntAct) [PMID 20869947]; FBXO6 (BioGRID) [PMID 22268729]; FCHSD2 (IntAct/BioGRID) [PMID 30021884]; FGD5 (IntAct/BioGRID) [PMID 32203420, 33762435]; FHIP2B (IntAct/BioGRID) [PMID 34882091]; FLOT1 (IntAct/BioGRID) [PMID 24983503, 33961781]; FLOT2 (IntAct) [PMID 24983503]; FN1 (BioGRID) [PMID 19738201]; FXN (IntAct) [PMID 15961414]; FZR1 (BioGRID) [PMID 33306668]; GABARAP (IntAct) [PMID 20562859]; GABARAPL1 (IntAct) [PMID 20562859].
SDHA interacts with GABARAPL2 (IntAct) [PMID 20562859]; GANAB (IntAct/BioGRID) [PMID 29128334]; GATD3 (BioGRID) [PMID 32877691]; GCN1 (BioGRID) [PMID 22939629]; GDF15 (BioGRID) [PMID 33961781]; GLOD4 (BioGRID) [PMID 26344197]; GOLGA6L2 (IntAct/BioGRID) [PMID 30021884]; GRAMD4 (BioGRID) [PMID 34841685]; GRB7 (BioGRID) [PMID 32360748]; GRSF1 (BioGRID) [PMID 29395067]; H2AC4 (IntAct/BioGRID) [PMID 29128334]; H2AC7 (IntAct/BioGRID) [PMID 29128334]; H2AC8 (IntAct/BioGRID) [PMID 29128334]; H2BC10 (IntAct/BioGRID) [PMID 29128334]; H2BC4 (IntAct/BioGRID) [PMID 29128334]; H2BC5 (BioGRID) [PMID 29128334]; H2BC6 (IntAct/BioGRID) [PMID 29128334]; H2BC7 (IntAct/BioGRID) [PMID 29128334]; H2BC8 (IntAct/BioGRID) [PMID 29128334]; HDAC2 (BioGRID) [PMID 30737378]; HDAC4 (BioGRID) [PMID 27684187]; HDLBP (IntAct/BioGRID) [PMID 29128334]; HIGD1A (BioGRID) [PMID 22939629]; HINT2 (BioGRID) [PMID 32877691]; HK1 (BioGRID) [PMID 31536960].
SDHA interacts with HLA-A (IntAct/BioGRID) [PMID 29128334]; HLA-B (IntAct/BioGRID) [PMID 17353931, 29128334]; HMGB3 (IntAct/BioGRID) [PMID 29128334]; HNRNPA1 (IntAct/BioGRID) [PMID 29128334]; HNRNPH3 (IntAct/BioGRID) [PMID 29128334]; HOXB3 (IntAct/BioGRID) [PMID 30021884]; HSCB (BioGRID) [PMID 33957083]; HSD17B10 (IntAct/BioGRID) [PMID 29128334]; HSD17B4 (IntAct/BioGRID) [PMID 29128334]; HSP90AA4P (IntAct) [PMID 29128334]; HSP90AB3P (IntAct) [PMID 29128334]; HSP90B1 (IntAct/BioGRID) [PMID 29128334]; HSPA4 (IntAct/BioGRID) [PMID 29128334]; HSPA9 (IntAct/BioGRID) [PMID 24983503, 26344197, 35831314]; HSPB1 (BioGRID) [PMID 26344197]; HSPB2 (IntAct/BioGRID) [PMID 26465331]; HSPD1 (IntAct/BioGRID) [PMID 24983503, 29568061, 35831314]; HTRA2 (IntAct/BioGRID) [PMID 31617661]; IDH3A (IntAct/BioGRID) [PMID 29128334]; IKBKE (IntAct) [PMID 17353931]; IMMP1L (IntAct/BioGRID) [PMID 31617661]; IMMP2L (IntAct/BioGRID) [PMID 31617661]; INS (BioGRID) [PMID 32457219]; ITGA4 (BioGRID) [PMID 22623428]; JUN (IntAct) [PMID 25609649].
SDHA interacts with JUP (IntAct/BioGRID) [PMID 29128334]; KAT6A (BioGRID) [PMID 36180891]; KCTD10 (BioGRID) [PMID 31280863]; KIF14 (BioGRID) [PMID 31586073]; KIF23 (BioGRID) [PMID 31586073]; KIF2C (BioGRID) [PMID 35271311]; KPNB1 (IntAct/BioGRID) [PMID 29128334]; LCOR (IntAct) [PMID 35914814]; LDHA (IntAct/BioGRID) [PMID 29128334]; LDHAL6A (IntAct/BioGRID) [PMID 29128334]; LDHB (IntAct/BioGRID) [PMID 29128334]; LMBR1L (BioGRID) [PMID 31073040]; LMNA (IntAct/BioGRID) [PMID 29128334]; LMNB1 (IntAct/BioGRID) [PMID 29128334]; LMNB2 (IntAct/BioGRID) [PMID 29128334]; LRRC8A (BioGRID) [PMID 22939629]; LRRK2 (IntAct) [PMID 31046837]; LYRM4 (BioGRID) [PMID 35831314]; MAGI2 (IntAct/BioGRID) [PMID 30021884]; MAP1LC3A (IntAct) [PMID 20562859]; MAP4K1 (IntAct/BioGRID) [PMID 29128334]; MAPT (IntAct) [PMID 35063084]; MAT2A (IntAct/BioGRID) [PMID 29128334]; MCM3 (IntAct/BioGRID) [PMID 29128334]; MCM5 (IntAct/BioGRID) [PMID 29128334].
SDHA interacts with MCM6 (IntAct/BioGRID) [PMID 29128334]; MCUR1 (BioGRID) [PMID 32877691]; MDH1 (BioGRID) [PMID 22939629]; MDH2 (BioGRID) [PMID 26344197, 32877691]; METTL14 (IntAct/BioGRID) [PMID 29507755]; METTL17 (BioGRID) [PMID 32877691]; MGST3 (IntAct) [PMID 29568061]; MIB1 (BioGRID) [PMID 33961781]; MRM1 (BioGRID) [PMID 29568061]; MRPL1 (BioGRID) [PMID 22939629]; MRPL58 (IntAct/BioGRID) [PMID 20186120]; MRPS9 (BioGRID) [PMID 22939629]; MTARC1 (BioGRID) [PMID 22939629]; MTCH1 (BioGRID) [PMID 26344197]; MTERF3 (BioGRID) [PMID 22939629]; MTIF2 (BioGRID) [PMID 32877691]; MTMR14 (BioGRID) [PMID 28675297]; MTRES1 (BioGRID) [PMID 32877691]; MTRF1L (BioGRID) [PMID 32877691]; MXRA5 (IntAct/BioGRID) [PMID 30021884]; MYC (IntAct/BioGRID) [PMID 21150319, 35013218]; MYCN (BioGRID) [PMID 35013218]; MYL12A (IntAct/BioGRID) [PMID 29128334]; NAB1 (IntAct/BioGRID) [PMID 30021884]; NAMPT (IntAct/BioGRID) [PMID 29128334].
SDHA interacts with NAXE (BioGRID) [PMID 26344197]; NCAPD3 (IntAct) [PMID 29028794]; NDFIP2 (IntAct/BioGRID) [PMID 29128334]; NDUFA2 (BioGRID) [PMID 26344197]; NDUFS2 (BioGRID) [PMID 22939629]; NDUFS3 (BioGRID) [PMID 22939629]; NDUFS6 (BioGRID) [PMID 22939629]; NDUFS8 (BioGRID) [PMID 22939629]; NDUFV1 (BioGRID) [PMID 22939629, 26344197]; NDUFV2 (BioGRID) [PMID 22939629]; NEDD8 (IntAct/BioGRID) [PMID 21145461]; NFATC2 (BioGRID) [PMID 27637333]; NME2P1 (IntAct) [PMID 29128334]; NR2C2 (BioGRID) [PMID 30463901]; NTRK1 (BioGRID) [PMID 25921289]; NXF1 (BioGRID) [PMID 22658674]; OR7A10 (IntAct/BioGRID) [PMID 30021884]; OTUB1 (IntAct/BioGRID) [PMID 26752685]; OXCT1 (BioGRID) [PMID 22939629]; P2RY6 (IntAct/BioGRID) [PMID 30833792]; PAGE4 (BioGRID) [PMID 32698014]; PARL (IntAct/BioGRID) [PMID 31617661]; PAWR (BioGRID) [PMID 33961781]; PCSK1 (IntAct/BioGRID) [PMID 29128334]; PDHA1 (IntAct/BioGRID) [PMID 22939629, 29128334, 34079125].
SDHA interacts with PDIA3 (IntAct/BioGRID) [PMID 29128334]; PDIA6 (IntAct/BioGRID) [PMID 29128334]; PDK1 (IntAct/BioGRID) [PMID 29568061]; PDP1 (IntAct/BioGRID) [PMID 28514442, 33961781]; PDSS1 (IntAct/BioGRID) [PMID 28514442, 33961781]; PDSS2 (IntAct/BioGRID) [PMID 28514442, 33961781]; PDZRN3 (IntAct/BioGRID) [PMID 28514442, 33961781]; PEX5 (BioGRID) [PMID 33961781]; PFN1 (BioGRID) [PMID 33596420]; PGAM1 (IntAct/BioGRID) [PMID 29128334]; PGAM2 (BioGRID) [PMID 33961781]; PHB1 (IntAct/BioGRID) [PMID 24983503, 27025967]; PIH1D1 (BioGRID) [PMID 28515276]; PIK3R1 (BioGRID) [PMID 26839216]; PINK1 (BioGRID) [PMID 31300519]; PLEKHA4 (BioGRID) [PMID 31091453]; PMPCA (BioGRID) [PMID 32877691]; PMVK (IntAct/BioGRID) [PMID 29128334]; POLR3B (IntAct/BioGRID) [PMID 30021884]; POTEKP (BioGRID) [PMID 33961781]; PPIA (IntAct/BioGRID) [PMID 29128334]; PPIAL4A (IntAct/BioGRID) [PMID 29128334]; PPIB (BioGRID) [PMID 26344197]; PPP2R1A (IntAct/BioGRID) [PMID 29128334]; PRDX3 (IntAct/BioGRID) [PMID 29128334].
SDHA interacts with PRKCZ (IntAct/BioGRID) [PMID 32707033]; PRKN (BioGRID) [PMID 32929329, 35256949, 35509820]; PROCR (BioGRID) [PMID 22939629]; PRPH (IntAct/BioGRID) [PMID 29128334]; PSMC1 (IntAct/BioGRID) [PMID 29128334]; PSMC2 (IntAct/BioGRID) [PMID 29128334]; PSMC5 (IntAct/BioGRID) [PMID 29128334]; PSMD1 (BioGRID) [PMID 22939629]; PSMD2 (IntAct/BioGRID) [PMID 29128334]; PTPN3 (IntAct/BioGRID) [PMID 28330616]; RAB10 (IntAct/BioGRID) [PMID 29128334]; RAB14 (BioGRID) [PMID 26344197]; RAB21 (IntAct/BioGRID) [PMID 29128334]; RAVER1 (BioGRID) [PMID 22939629]; RECQL4 (BioGRID) [PMID 29229926]; RHOG (BioGRID) [PMID 31871319]; RIN3 (IntAct/BioGRID) [PMID 32552912]; RIPK4 (IntAct/BioGRID) [PMID 32707033]; RMND1 (BioGRID) [PMID 32877691]; RNF113A (BioGRID) [PMID 35819319]; RNF123 (BioGRID) [PMID 29676528]; RPGRIP1L (IntAct/BioGRID) [PMID 26638075]; RPL12 (IntAct/BioGRID) [PMID 29128334]; RPL26 (IntAct/BioGRID) [PMID 29128334]; RPL30 (IntAct/BioGRID) [PMID 29128334].
SDHA interacts with RPN1 (IntAct/BioGRID) [PMID 29128334]; RPN2 (IntAct/BioGRID) [PMID 29128334]; RPS6 (IntAct/BioGRID) [PMID 29568061]; RRP1B (IntAct) [PMID 20926688]; RSPH1 (IntAct) [PMID 35914814]; RTP4 (BioGRID) [PMID 33961781]; RUFY1 (BioGRID) [PMID 36282215]; RUVBL2 (IntAct/BioGRID) [PMID 29128334]; SAMM50 (BioGRID) [PMID 22939629]; SCARB2 (IntAct/BioGRID) [PMID 30833792]; SDHAF1 (BioGRID) [PMID 33961781]; SDHAF2 (IntAct/DIP/BioGRID) [PMID 19628817, 26496610, 28514442, 33961781]; SDHAF3 (IntAct/BioGRID) [PMID 28514442, 33961781]; SDHAF4 (IntAct/BioGRID) [PMID 28514442, 33961781]; SDHB (IntAct/BioGRID) [PMID 19688755, 22939629, 24606901, 24983503, 26344197, 26749241 and 2 more]; SDHC (IntAct/BioGRID) [PMID 24983503, 26344197]; SDHD (IntAct) [PMID 24983503]; SEC22B (IntAct/BioGRID) [PMID 29128334]; SERBP1 (IntAct/BioGRID) [PMID 29128334]; SERPINH1 (IntAct/BioGRID) [PMID 29128334]; SFXN1 (IntAct/BioGRID) [PMID 29128334]; SHMT2 (IntAct/BioGRID) [PMID 29128334]; SIRT3 (IntAct/BioGRID) [PMID 28514442, 33961781]; SIRT7 (BioGRID) [PMID 22586326]; SLC25A3 (IntAct/BioGRID) [PMID 29128334].
SDHA interacts with SLC25A5 (IntAct/BioGRID) [PMID 24983503, 29128334]; SLC27A2 (BioGRID) [PMID 10198260, 22939629]; SLC2A14 (BioGRID) [PMID 22939629]; SMC3 (IntAct/BioGRID) [PMID 29128334]; SMPDL3B (BioGRID) [PMID 33961781]; SQSTM1 (BioGRID) [PMID 22939629]; SSBP1 (BioGRID) [PMID 32877691]; SSRP1 (IntAct/BioGRID) [PMID 29128334]; SUCLA2 (BioGRID) [PMID 22939629]; SUCLG1 (BioGRID) [PMID 22939629]; SUCLG2 (BioGRID) [PMID 22939629, 26344197]; SURF1 (BioGRID) [PMID 32877691]; SYNE1 (BioGRID) [PMID 22939629]; SYNE2 (BioGRID) [PMID 22939629]; TAGLN (IntAct) [PMID 32774160]; TAP1 (BioGRID) [PMID 22939629]; TBRG4 (BioGRID) [PMID 32877691]; TFAM (IntAct/BioGRID) [PMID 29128334]; TIFAB (IntAct) [PMID 32101751]; TIMM50 (BioGRID) [PMID 22939629]; TKT (IntAct/BioGRID) [PMID 29128334]; TMED10 (IntAct/BioGRID) [PMID 29128334]; TMED9 (IntAct/BioGRID) [PMID 29128334]; TMEM109 (IntAct/BioGRID) [PMID 29128334]; TMEM14B (BioGRID) [PMID 22939629].
SDHA interacts with TMEM67 (IntAct/BioGRID) [PMID 26638075]; TMEM70 (BioGRID) [PMID 32877691]; TNIP1 (BioGRID) [PMID 36898370]; TNIP2 (BioGRID) [PMID 27609421]; TNS2 (BioGRID) [PMID 28675297]; TOMM70 (BioGRID) [PMID 22939629]; TOP3B (BioGRID) [PMID 34709727, 35748872]; TP53 (BioGRID) [PMID 32807901]; TPI1 (IntAct/BioGRID) [PMID 29128334]; TPR (IntAct/BioGRID) [PMID 29128334]; TRAP1 (BioGRID) [PMID 28099845, 34079125]; TRIM67 (BioGRID) [PMID 36215168]; TRMT61B (IntAct/BioGRID) [PMID 29568061]; TUFM (IntAct) [PMID 24983503]; UBC (BioGRID) [PMID 16196087]; UBXN10 (BioGRID) [PMID 26389662]; UCHL3 (BioGRID) [PMID 30559450]; UFL1 (BioGRID) [PMID 32807901]; UQCRB (BioGRID) [PMID 22939629, 26344197]; UQCRC1 (IntAct/BioGRID) [PMID 29128334]; UQCRC2 (IntAct/BioGRID) [PMID 29128334]; UQCRFS1 (BioGRID) [PMID 22939629, 26344197]; UQCRQ (BioGRID) [PMID 26344197]; USF3 (IntAct/BioGRID) [PMID 30021884]; USP11 (BioGRID) [PMID 36490346].
SDHA interacts with VCAM1 (IntAct) [PMID 22623428]; VIRMA (BioGRID) [PMID 29507755]; VMP1 (IntAct/BioGRID) [PMID 30833792]; WBP2 (BioGRID) [PMID 27578003]; WDR5 (BioGRID) [PMID 33022573]; XIAP (BioGRID) [PMID 36243803]; XRCC6 (BioGRID) [PMID 22939629]; YWHAB (IntAct/BioGRID) [PMID 29128334]; YWHAE (IntAct/BioGRID) [PMID 29128334]; YWHAG (IntAct/BioGRID) [PMID 29128334]; YWHAQ (IntAct/BioGRID) [PMID 29128334]; YWHAZ (IntAct/BioGRID) [PMID 29128334]; ZC3H4 (BioGRID) [PMID 22939629]; ZFP36L1 (IntAct) [PMID 36931259]; ZRANB1 (BioGRID) [PMID 35944360].
SDHA is affected by FAD (IntAct) [PMID 11803021, 14681455, 30030361]; Fe2S2 iron-sulfur cluster (IntAct) [PMID 11803021, 14681455, 30030361]; heme b (IntAct) [PMID 11803021, 14681455, 30030361]; tetra-mu3-sulfido-tetrairon (IntAct) [PMID 11803021, 14681455, 30030361]; tri-mu-sulfido-mu3-sulfido-triiron (IntAct) [PMID 11803021, 14681455, 30030361].
SDHA is in a complex with AFG3L2 (CORUM) [PMID 17331979]; ATP5MG (CORUM) [PMID 17331979]; FXN (CORUM) [PMID 17331979]; HSPA9 (CORUM) [PMID 17331979]; HSPD1 (CORUM) [PMID 17331979]; LYRM4 (CORUM) [PMID 17331979]; SDHB (IntAct) [PMID 11803021, 14681455, 30030361]; SDHC (IntAct) [PMID 11803021, 14681455, 30030361]; SDHD (IntAct) [PMID 11803021, 14681455, 30030361].